Gene list: Dendritic branch
Species: Homo sapiens
Database: Enrichr library Jensen COMPARTMENTS
Set type: proteins located in a subcellular compartment
Resource: http://compartments.jensenlab.org/

Genes (141):
DYRK2, CALB2, GRIA2, SEPTIN11, BTF3, PLXNA1, CAPNS1, NTF3, RTN4, SNAP25, PFN2, SYN1, GRIN2B, PRELID1, NLRP14, CMAS, DDX42, PVALB, RAP2A, SLC17A7, PFN1, DYRK4, CACNG2, SEMA3A, SLC11A2,
TRPM5, CRHR2, XK, BDNF, CKAP4, SYP, NRGN, RASGRF1, CELSR2, SPAST, HES6, CAMSAP3, GRIN2A, LARGE-AS1, LECT2, SEMA7A, REM2, DISC1, COBL, WIPF1, CPEB1, TH, LEO1, GAD2, SH2B1,
RNF123, PHF1, DYRK3, ELMO2, EPHA4, REG1A, ELAVL4, SLC17A6, KCND2, CALB1, CHAT, SP4, ARC, DNAJA2, DYRK1A, ABITRAM, SEPTIN9, GDA, ZFR2, SACS, TAC1, ROCK2, EBF1, SDF4, MAP3K3,
ADI1, MUS81, VAMP1, TACR1, PTN, NOS1, EEF2, NGF, ZNF451, PKD1P1, ASIC2, ARHGAP35, FARP1, CD5L, BCL11B, DYNLRB1, DSCAM, DCX, SPTBN1, SNAPIN, BLOC1S2, CAMK2A, ATP2B2, HELB, NETO2,
DLG3, MECP2, BAG6, SST, SYNGAP1, OMP, DTNBP1, WNK1, OTX1, SLC39A9, BAIAP2, NAGK, DOCK4, ADAMTS2, ARHGAP33, SLC38A5, MAP2, UCN2, FURIN, ZIC3, GRIA1, NPM3, EIF5, SALL1, CAMSAP2,
ATP2B3, CDNF, NR3C1, PLXNA4, MARCHF7, ARHGAP44, PLEKHD1, PACSIN1, PSEN1, DLG4, DENR, GML, FMR1, PID1, RHOA, COX6A1
